Organism: Homo sapiens
Source: ChEA3 tissue library, osteoblast
Content: genes co-expressed with the factor in samples of this tissue

Co-expressed genes (300):
NSUN5P1, LENG8, TMEM175, SPPL2B, ZNF692, MZF1, AGAP6, CLK2, TNK2, ZNF767P, DMWD, IDUA, MAPK8IP3, BTBD19, LCAT, ZNF276, AP1G2, CCNL2, TEN1-CDK3, ZNF862, YJEFN3, PKD1P6, NPIPA1, STX16, NXF1,
ZGLP1, DMPK, FADS3, TUBGCP6, EME2, SLC12A4, KIFC2, TBC1D3L, HOOK2, MAN2C1, KHDC4, NPDC1, RP4-800G7.2, TEPSIN, TTLL3, VPS9D1, HCN3, RP11-5A19.5, MBD6, ADAMTS13, AHSA2P, RHBDL1, ASIC3, CCDC78, RSRP1,
EZH1, RP4-583P15.15, INTS3, PHLDB1, GABBR1, PKD1P1, MICALL2, MMP25, DXO, CDK5RAP3, AC234582.1, HDAC10, CSAD, CCDC154, SNRNP70, FAM156A, FLYWCH1, INPPL1, PILRB, NDST2, UBE2G2, RABL2B, SEC31B, TMEM63A, LIME1,
APBB3, TUBG2, SLC26A10P, FHIP2B, EP400P1, SH2B1, LPAR2, AC138969.4, HSF4, RHBDF1, CROCC, CH17-5A7.1, PLXNA3, IFFO1, RP13-104F24.1, FAM193B, D2HGDH, NRBP2, MBD1, DTX3, PLXNB2, LMNTD2, MST1P2, AKAP17A, LAT,
PABPC1L, VAMP1, CLDN15, S100A1, MROH6, MYL5, ZNF251, MAST2, LTB4R2, DUSP8P5, LTB4R, CALML6, AP000347.2, ZBTB48, FBXL8, ZFTRAF1, ZNF783, AGAP4, ALS2CL, RP11-793H13.10, AJM1, RP11-384K6.6, SUPT7L, GBA1LP, STK36,
ACAP3, CATSPERH, FHIP1B, TAFAZZIN, RP11-33O4.2, TRIM66, ARSA, ZMIZ2, MAN2A2, INHA, RP13-104F24.3, FAM219B, RP11-949J7.8, LZTR1, ACIN1, NBPF11, RBM5, SRSF5, ECHDC2, ARGLU1, RP5-966M1.6, ZNF117, SLC23A3, OGT, RPL32P3,
CAMTA2, DYNLT4, PKD1, NEIL1, ADCY6, ASB16, NISCH, TRPM4, ZNF316, SYNGAP1, SNORC, PNISR, MADCAM1, RP11-206L10.2, ABCC5, RABL2A, SGSM3, TRIM52, RP11-419C5.2, GTF2IP20, TMEM198B, TAF1C, MST1, PRICKLE4, DGKQ,
CCDC159, FAM229A, RP4-669L17.8, GTPBP2, ARMH1, RP11-1212A22.4, LRRC56, MAST3, LUC7L, CALCOCO1, PAQR6, NPIPB5, ACAD11, SIRT7, NBPF15, IL18BP, PLPP5, RP11-958N24.1, CYTH2, RECQL5, HDAC7, AGAP5, RBM6, ITIH4, ANKRD13D,
MATCAP1, IZUMO4, ARHGEF17, ACCS, PIGG, ZNF337, RBCK1, PHYKPL, AP000347.4, C3orf62, ACAD8, TMEM198, GNB3, GBA2, PARP6, PAN2, GARIN1A, AHDC1, PACS2, WASH6P, YJU2B, LRP10, NEURL4, SRRM2, STAG3L2,
HERC2P2, ATF6B, TECPR1, MSL1, CC2D1A, KMT2B, GIGYF1, DENND6B, ZDHHC8, GCNA, GGA3, RP11-574K11.31, MINK1, WASH5P, TMEM178A, SLC39A13, ANKZF1, NSUN5P2, RNF224, FCHSD1, CHKB, SYNE4, CYP2D6, SGSH, USP20,
ABCC10, SLC46A3, TMEM80, KLC1, RP11-228M15.1, INF2, TMPRSS9, THTPA, PLIN4, BRICD5, LEMD2, ANGEL1, MKNK1, ZNF211, LY6G5B, POGZ, SMARCD3, GPT, PPIL2, MRNIP, GSDMB, PLK3, CBARP, GS1-393G12.13, SUGP2,
VARS2, CREBZF, MST1L, TBC1D20, TMEM150A, ABCD4, ACAD10, IKBKB, PLA2G4B, SFSWAP, ATXN2L, ZNF577, PLA2G6, SRSF6, ABCA2, DCAF8, CRAMP1, STAG3L3, CLASRP, MAN2B2, QRICH2, SLC38A10, MTERF2, MAMDC4, RPS4XP16

Transcription factor: GLI4 (GLI family zinc finger 4)
